Disease: pancreatic carcinoma
Species: Mus musculus
Database: Rat Genome Database disease ontology annotations
Description: A pancreas cancer that derives from epithelial cells located in the exocrine pancreas.
Identifier: DOID:4905
Synonyms: carcinoma of pancreas; exocrine pancreas carcinoma; pancreatic acinar carcinoma
Parent terms: is a malignant exocrine pancreas neoplasm; is a carcinoma
Child terms with annotated genes: pancreatic ductal carcinoma (135); pancreatic adenocarcinoma (977); pancreatic solid pseudopapillary carcinoma (1)
Further genes annotated only to more specific terms: 1047
Evidence codes: IAGP association of genotype and phenotype; IMP mutant phenotype; ISO sequence orthology

Genes annotated directly (24):
- Acvr1b (activin A receptor, type 1B): ISO from ClinVar PMID:25741868
- Brca1 (breast cancer 1, early onset): ISO from ClinVar PMID:25741868
- Brca2 (breast cancer 2, early onset): ISO from ClinVar; ISO from ClinVar PMID:10699917
- Brip1 (BRCA1 interacting protein C-terminal helicase 1): ISO from ClinVar PMID:16116423
- Cdkn1a (cyclin dependent kinase inhibitor 1A): ISO PMID:9252195
- Cdkn2a (cyclin dependent kinase inhibitor 2A): susceptibility, ISO PMID:10922411
- Chd3 (chromodomain helicase DNA binding protein 3): disease progression, ISO PMID:21472101
- Chek2 (checkpoint kinase 2): ISO from ClinVar PMID:10617473
- Ercc4 (excision repair cross-complementing rodent repair deficiency, complementation group 4): ISO from ClinVar PMID:20221251
- Fance (Fanconi anemia, complementation group E): ISO from ClinVar PMID:11001585
- Fancg (Fanconi anemia, complementation group G): ISO from ClinVar
- Hnrnpa2b1 (heterogeneous nuclear ribonucleoprotein A2/B1): severity, ISO PMID:21472101
- Kdr (kinase insert domain protein receptor): treatment, ISO PMID:17414626
- Kras (Kras proto-oncogene, GTPase): IAGP from MouseDO; ISO from ClinVar PMID:11668624
- Mir155 (microRNA 155): ISO PMID:28660759
- Mtor (mechanistic target of rapamycin kinase): treatment, IMP PMID:25425965
- Myc (Myc proto-oncogene, bHLH transcription factor): IAGP from MouseDO
- Pold1 (polymerase (DNA directed), delta 1, catalytic subunit): ISO from ClinVar
- Raf1 (Raf1 proto-oncogene, serine/threonine kinase): ISO PMID:2278633
- Rbbp8 (retinoblastoma binding protein 8, endonuclease): ISO from ClinVar PMID:28492532
- Smad4 (SMAD family member 4): ISO from ClinVar PMID:10764709
- Stk11 (serine/threonine kinase 11): ISO from ClinVar PMID:15188174
- Trp53 (transformation related protein 53): ISO from ClinVar PMID:10411893
- Tsc1 (TSC complex subunit 1): IMP PMID:25425965
